Organism: Homo sapiens
Source: Harmonizome dataset CCLE Cell Line Gene Expression Profiles
Set type: cell line
Association: gene-cell line associations by differential expression of gene across cell lines
Measurement: gene expression by microarray

High expression (252):
RAD9B, SLAMF9, MMP8, TRIM51, SLC39A12, OR5J2, ZNF280A, NUP50, ROPN1, APOBEC3F, MTMR2, HCCAT5, TYR, LINC00327, TBX22, TMEM272, PRCD, PNLIP, DYNC2H1, FAM167B, TBC1D16, BTD, KDR, GPC6, ANKS1A,
CADM3, INPP5F, MIMS1, LGI3, RAB38, PYGB, BBS5, TRAK2, OMP, H1-9P, PACSIN2, LRPAP1, TRIM48, ANGPTL4, ZNF441, LINC00518, ACVR1, ARSA, MGAM, TMEM67, ANKRD54, NRBP2, TMEM126A, PGK1, BIRC2,
DIPK1C, CYGB, WDR12, CEP250, ENDOD1, TMCO5A, HCG4, ABCB5, PCDHB6, SYTL2, SPON2, CA5B, COMMD7, BAIAP2L2, EDNRB, TP53RK, SRMS, BBS12, TRIOBP, TEX41, ARHGAP42, BNIP3L, AMOTL1, UBL3, CERT1,
TRMU, ZCCHC17, DNAI3, NDUFC2, AGA, CPN1, UBE2NL, FGFBP2, ARMCX5-GPRASP2, FBXO7, HPS5, SMG7-AS1, CFAP96, PCDH7, CCL18, CYP20A1, MYO10, SNTA1, RTCB, VXN, PHACTR1, TRIM63, TBC1D4, HEXB, KIAA1549L,
DNAH9, PNLIPRP3, LINC00326, CASQ2, UCN2, LINC01587, TMEM229B, AFAP1L1, MED17, SFTPC, TYRP1, TRPM1, PPT2, SNX10, MMP1, FLT1, POLR3H, ZP4, TDRD3, KAT2B, SLC17A6, CNTN6, LOC285000, HTR2B, HTN1,
C8orf48, CEACAM4, ZFYVE16, PCDHGA1, SAMM50, CA8, NES, RPL23AP32, KCNAB1, KRT27, PDGFD, TBC1D7, LINC00520, HCN1, CNPY4, MELTF, SLC25A17, COPS8, DCT, LRGUK, CRELD2, HMCN1, PGM1, MREG, STXBP1,
LRP12, LOC100506403, PWWP3B, CAP2, TMEM131, CMTM1, SPARCL1, DACT3, SYN3, SPATS1, LINC02860, DOCK7, KCNN2, SDCBP, PCDHGA11, ENO1, SLC5A9, SPATA13, WDFY1, SPATA6, ENTHD1, DAAM2, CCDC50, SGCD, CYP27A1,
PFKFB4, VKORC1, RELL1, PLXNC1, CERS1, ACTN2, MITF, PLP1, LINC00310, GPR37, QDPR, CHL1-AS2, NDUFB3, BCAN, PMP2, ZNF582, LRRK2, RPS27L, XYLB, ASB9, SESN3, ATP6V1B2, FMNL2, TCTN2, EFNB3,
THBS2, MLANA, CRTAP, SLC5A4, FITM2, LOC286059, SRSF8, DDIT4L, CYP7B1, PLA1A, MMP16, KIF6, RHOQ, CCDC90B, FOXR1, PI15, RP1, TRIM2, BEST1, KIAA0930, ZNF557, CUBN, CSTB, SSTR4, LOC285819,
CHST6, RPS6KA5, TF, C10orf90, FABP7, TNFRSF14, SHROOM4, ALS2, S100B, CEP295, MFSD12, YAP1, GAS7, PABPC5, SERPINB6, MEGF10, MTMR9LP, JRKL, SCUBE2, PLXNB3, SLC45A2, KLHL41, PRSS23, DRD3, TMEM123,
PARVB, TRPM3

Low expression (117):
PYM1, GRIK3, DCUN1D2, MAP7D2, C4orf36, PCID2, RUBCN, AGBL2, TYW1, MIR29C, ZNF80, GJB6, CCIN, LARP1B, DLG1, DIS3L, ASB7, FAM181A-AS1, TFDP1, MAGEB2, KMT5A, LOC100507534, COL6A5, RMND5B, ST6GALNAC4,
CBLN1, FCGR3B, CUL4A, SLC22A1, LOC100507217, RERG, HMGCLL1, B3GNT8, GREM2, CRYBB2P1, H2AC17, MYO3A, TCEAL7, ZNF677, SULT1A1, SIN3A, TMEM42, ECI1, RNF26, AHI1-DT, RPL32P3, ZNF594, ZBTB44, KCNF1, HDAC7,
WDR87, PDCD7, HYLS1, AKAP5, POU5F1P3, CNOT11, ZNF451, TTC12, UPF3A, UBQLNL, IZUMO1, ZBTB48, ZNF556, TAB2, BRS3, PSMD5, AKAIN1, PAPOLG, GNAT1, H1-10, C2orf15, ZC3H12D, AFF1, H3C3, VCAM1,
STK16, CILP2, UBE3B, ODC1, ZFHX2, TRPC4, HDGF, KATNBL1, PITPNM3, METTL25B, SFRP4, TJAP1, AGPAT4, APBB2, CFLAR-AS1, POLR2J4, C5AR1, ARIH1, MCMDC2, TTLL13, NEFM, KRT6A, SAMSN1, LOC441179, BUD13,
CDAN1, CENATAC, SPZ1, KRT6C, UBR4, ARID1A, GOLPH3, UFL1, NFRKB, FOXE1, SH2D4A, CLCA3P, RNF168, GABRR2, AKIRIN2, RIMBP2, MSL2

Set: RVH421
